Organism: Homo sapiens
Source: RegNetwork

Targets (3):
EEF1A1, PIAS1, KAT14

Regulator: CSRP2 (cysteine and glycine rich protein 2)
